Organism: Homo sapiens
Source: Harmonizome dataset Pathway Commons Protein-Protein Interactions
Set type: interacting protein
Association: protein-protein associations from low-throughput or high-throughput protein-protein interaction data
Measurement: association by data aggregation

Genes (836):
SEC31A, MYO18A, PSMD3, HSPA9, PPP1CB, PSMA1, SF3B3, LZTS2, TTC8, TMEM33, SNTB2, ANAPC5, PKP4, RPL10A, AP2B1, PSMA5, NAPA, PSMB1, YWHAQ, YES1, TCHP, PPA1, CCT5, ETF1, ING5,
TOP2A, SNRPA1, G3BP1, SNAP29, ASNS, ACTR2, HBG1, UBR4, NDUFA2, EIF4ENIF1, MIF, PGAM5, CEP85, UCK2, CEP89, BEGAIN, LDHA, HMGB2, CCT3, RCC1, LSM3, IGHG1, PSMD11, RANBP1, FYTTD1,
RPL13A, TNRC6B, RFC4, SCRIB, PIMREG, KPNB1, RB1CC1, TNPO1, FERMT3, GP1BB, GCN1, MPHOSPH9, ATAD3A, IGF2BP2, HBE1, IQGAP1, CCAR1, GABARAPL2, RPS20, SNRPD3, NOTCH1, GTF2B, DNAJC7, KRT15, FBL,
SLC25A5, DHX15, CEP20, ITSN2, WDR36, CDK11B, SACS, PSMB2, PFDN2, PIN1, CELF1, RBM14, SRI, MBNL1, TFAM, CEP72, MYC, CDK17, TRIM28, SIPA1L1, MACF1, IARS1, CEP295, MTHFD1, DNMT1,
UBE2NL, LMNA, AP2S1, HIP1R, TOP1, RPL12, RPS5, YTHDF2, CPSF7, CFL1, SACK1H, PPID, FLNC, HAP1, LARP1, LRRC59, STOM, S100A8, SNU13, CAMSAP2, YWHAG, EIF4A1, HNRNPU, KEAP1, HNRNPK,
XRCC6, BLVRB, PPFIBP1, IGF2BP1, IMMT, EXOC8, FARSB, SEC16A, HNRNPUL1, SACK1D, MDH2, CNTROB, SCN3A, MRPL43, MYH2, CBX3, NUP160, ABCE1, PUF60, RPL27A, KIFBP, PARP1, PSMA3, PRRC2C, HK2,
VDAC2, FKBP4, DBN1, BUB1, TCP1, SRSF1, DHX16, ALMS1, HNRNPD, GLMN, SART3, OTUD4, NPM1, ARPC4, MPDZ, RAC2, ITGA4, ESYT1, ERI2, NACA, ALG13, PSMA6, CTSD, SPC24, CSNK1D,
TTC9C, ILF3, SNRNP70, STXBP4, RPL6, NUP210, RPL10, SMCHD1, TCERG1, CYC1, HP1BP3, SPC25, LONP1, TUBB6, AJUBA, HEATR1, CROCC, HNRNPF, MIA3, TTLL12, RPL5, LATS2, PRPF3, VPS33B, KRT8,
EIF3I, DIMT1, HSPA5, LAGE3, CAPRIN1, GNAT1, PCMTD2, PFKP, GRIA4, TANC2, BBIP1, ATXN2L, EIF3K, PDHA1, VAPA, VCAM1, SIRT7, YWHAZ, PSMD12, NEDD1, MAP1LC3B, RPS7, KIF7, MAX, DDX42,
ACAT1, GSTK1, PAICS, SEC24C, MAP1B, MYBBP1A, IGF2R, APOE, SARS1, MSN, SGF29, CCDC77, ARHGEF2, CACYBP, NSL1, NSUN2, DARS1, TACC2, RPL3, EWSR1, CEP192, PPFIA1, NONO, PHKA2, SRSF6,
TMPO, TRIM21, EIF3B, RAB5C, ABI2, XPC, EIF3L, MCM7, DDX3X, CTNNA1, HSP90AB1, APRT, SCAP, PDCD7, EIF4E, MACROH2A1, MTREX, KRT16, BBS2, GART, GNB1L, PCYT1A, DHX30, MYH10, SYK,
HAUS4, BAG5, CNOT1, RAC1, PTPN14, UPF1, PRDX1, NEURL4, ZMAT5, RPS14, HAUS3, GANAB, GNAS, GALK1, TUBGCP2, KPNA2, FLOT1, RPS18, ENTR1, NUF2, WDR62, UTP18, SNRPD1, ECPAS, UNK,
PSMD9, PTPN23, KNL1, FUBP1, EEF1B2, CORO1C, SEPTIN7, CNBP, PRDX6, MRTO4, MATR3, HELZ, FSCN1, TYMS, ITGA5, SND1, EPS15, CEP170, NYNRIN, RPS28, HNRNPA1, ADGRV1, ZNF106, GNAI3, STK4,
RPS3A, OGT, TLN1, ACSM3, RPL7, MRPL19, PTBP3, RPS13, SRRM1, ARPC3, RPS19, HNRNPL, CCT8, FLNA, CCT2, SNRPF, SUGP2, PTGES3, SDCBP, RPL8, RRP36, MAP2, E2F4, NUP155, ACTC1,
RPL18, HBG2, RPS25, GMPS, SAV1, MCM5, TIAL1, TUFM, YWHAB, SF3B1, INPPL1, HERC2, SNTB1, HSP90AA1, PPIL1, RPL7A, SNRNP48, OFD1, SEC61B, CEP170B, QKI, SUPT16H, RAN, NARF, TIA1,
PABPC1, ANXA1, SSBP1, EBNA1BP2, KIDINS220, SDHA, PCMT1, RAB35, BICD2, ITGB1, H1-5, TRIM37, PI4KA, ENO1, FLNB, PPIB, HAUS2, RBMX, PCNT, PLEC, AARS1, U2AF2, PSMD13, RBM4, TARS1,
RPS11, STMN1, RAP2B, SFPQ, ANP32B, PTPN11, LYPLA1, GNB4, PPT1, EEF1E1, AK2, PRDX3, GRB2, ATP5F1A, ATP5PO, MSH6, SYNCRIP, CD2AP, PTBP1, PRKDC, BOLA2, GSK3B, EMD, CEP250, PSMA7,
RAB10, GAPDH, RPS2, RALY, SETX, KIRREL1, KLHL40, STIP1, TAF15, NDUFS1, GNAT2, LDHB, DDOST, RPL36, TFRC, TRIM27, PHLDB2, NINL, MCM6, KRT10, HLTF, RPL15, RPL38, HAUS1, ALYREF,
CHMP4B, PHF5A, CSNK1A1, XPO5, TCF20, MIS12, ANKRD17, ALDH18A1, KRT6A, CHD4, ATP5F1C, CHCHD3, EIF3C, RPL31, PUM1, BUB1B, RPL11, SDHB, DRG1, TXN, CAD, NOL8, DDX18, MACROD1, PTBP2,
STAT5B, NTPCR, KRT1, PSMB6, RPL18A, TPR, COPA, AURKA, CTNNB1, SRSF9, QARS, EPRS1, RUVBL2, DDX6, XIRP1, CHMP2A, GNB2, TARDBP, SIPA1L3, DDX39B, SF3B2, RASAL2, RPS24, ANXA2, UTRN,
H1-4, PRMT5, CLASP2, TPM1, PARD3, EIF4H, GLRX3, EIF4G2, PMVK, VIM, EIF3E, WASHC3, PYCR1, HNRNPR, MDN1, SNRPD2, AP2A1, GABARAP, EPS15L1, CASK, MIB1, CDC42EP1, HAUS8, RPL21, PAFAH1B3,
NAA15, KIF2C, PCBP2, CLTA, ARHGEF17, DSN1, CBL, LRPPRC, BBS1, RPS23, CYCS, EIF3A, LMNB1, RPL4, FUBP3, AIMP2, TAF1, CDK1, MAPRE1, RPS3, RPL22, HSD17B10, RPL13, PSMC5, KIAA0753,
RPS4X, RPN1, TUBB, IPO5, TUBG1, BSG, VARS1, DECR1, FRG1, NPR1, CSE1L, GNAO1, CCDC88C, NAT10, LGALS1, HBA2, DNM2, ACP1, EEF1D, PRDX2, AXIN1, ACTN4, CSNK1E, PATJ, CPEB4,
SRM, CAPZA1, NUP205, CCT6A, GSTP1, FAM110B, AKR7A2, SF3A1, SRP9, MCM2, EPN1, GNAT3, DAZAP1, EIF3D, TBC1D15, PNP, HNRNPH3, XPO1, AMOTL2, PKM, LRRFIP2, ALDOA, RPA1, HSD17B4, RCC2,
PFN1, ENKD1, RCN1, HSPA1B, CCT7, SRP14, LARS1, AMOT, SNRNP200, VIPAS39, PMF1, VCL, ODF2L, RACK1, RPSA, ERC1, RSL1D1, RPS9, AGFG1, HERC1, CDC14A, DYNC1H1, PSMC6, VAMP8, RPS27,
FYCO1, RPL17, MAP4, TNRC6A, ANAPC1, MCM3, PPIH, UBC, HAUS6, PALS1, ESD, RPS15A, YWHAE, BUB3, PDCD6IP, RPL14, RAVER1, HBZ, GIPC1, HMGB1, EIF2S1, CLIC1, BANF1, XRCC5, MYL4,
IPO7, UBAP2L, BACH1, BYSL, RPL35, RNPC3, MEMO1, EFTUD2, RPS21, NOTCH2, CSNK2B, PABPC4, BAG2, HSPE1, VCP, PLK1, HSPD1, GNB1, BBS5, HDAC6, GNAL, GNAI1, SNX3, RPLP0, HNRNPA3,
MYH9, EEF2, HSPB1, STK3, SNAPIN, H3-4, KRT18, H2BC13, NDC80, S100A7, VPS35, USP54, ELAVL1, BBS7, ARCN1, ACTR3, PES1, PFKL, CEP290, HNRNPH1, RPL19, MYL6, GNAI2, HNRNPA0, NUP93,
HNRNPDL, CALCOCO1, PAN2, EIF4G1, CCT4, GOLGA7, CCNT1, YARS1, TRIM33, RPL28, AFDN, PHB1, PCBP1, HNRNPC, DYNLL2, SSRP1, SF1, MRPS23, FASN, UBE2M, STON2, RBMS1, HNRNPA2B1, HNRNPM, HSPA8,
ARL2, ILF2, KRT2, HMMR, YWHAH, PPP1CA, NUCLEOLIN, DDX1, EIF4A3, RPL26, CELF2, RPS6, RARS1, KIFC1, CAMSAP3, MARS1, TRAP1, KHSRP, NAA38, CAPN1, DDX21, ANKHD1, UBL5, NUDC, PPP2R1A,
NUP188, NUDT21, CDK11A, HIP1, TEX15, VDAC1, CTSH, SAR1B, IST1, IQCB1, ACO2, TENT4A, RBM3, TUBB4B, FLII, ARF5, CAPZB, CLTC, HMGA1, PSMD2, AMOTL1, ERLIN1, DDX17, CAPNS1, HAUS7,
RPS8, HAUS5, RPL23A, KRT9, E2F1, TOMM34, SMARCA5, NQO1, CCDC138, VTA1, PIBF1, MAGOH, RPL23, BBS4, RPS16, IQGAP3, EPS8, DIAPH1, SQSTM1, HIRA, ZYX, PIK3R2, HNRNPAB, RPL30, PSMA4,
TMTC2, PSME3, H4C6, APC, COASY, SLC2A1, CIRBP, ATP5F1B, DIAPH3, UNC45A, NUP214, PDCD6, NDUFS3, VASP, RAP1B, KIFC3, PICALM, BBS9, ZWINT, EDC4, PDCD10, LYPLA2, ATP5ME, SLIRP, RPS10,
AMER1, PHB2, MCM4, YBX1, FUS, TAGLN2, KRT19, DDX5, ADAMTSL4, AP2M1, PPIA

Gene set: PCM1
pericentriolar material 1. The protein encoded by this gene is a component of centriolar satellites, which are electron dense granules scattered around centrosomes. Inhibition studies show that this protein is essential for the correct localization of several centrosomal proteins, and for anchoring microtubules to the centrosome. Chromosomal aberrations involving this gene are associated with papillary thyroid carcinomas and a variety of hematological malignancies, including atypical chronic myeloid leukemia and T-cell lymphoma. [provided by RefSeq, Sep 2010] (NCBI Entrez Gene Database, 5108)
Link: http://www.ncbi.nlm.nih.gov/gene/5108
